Organism: Bos taurus
Source: Gene Ontology annotations
Aspect: biological process
Evidence codes: IBA biological aspect of ancestor; IEA electronic annotation

Genes annotated directly (5):
- PRPSAP2 (phosphoribosyl pyrophosphate synthetase associated protein 2): involved in, IBA
- PRPS1 (phosphoribosyl pyrophosphate synthetase 1): involved in, IBA; IEA
- PRPS1L1 (phosphoribosyl pyrophosphate synthetase 1 like 1): involved in, IBA; IEA
- PRPSAP1 (phosphoribosyl pyrophosphate synthetase associated protein 1): involved in, IBA
- PRPS2 (phosphoribosyl pyrophosphate synthetase 2): involved in, IBA; IEA

GO term: 5-phosphoribose 1-diphosphate biosynthetic process
The chemical reactions and pathways resulting in the formation of 5-phosphoribose 1-diphosphate, also known as 5-phosphoribosyl-1-pyrophosphate.
Identifier: GO:0006015
Synonyms: 5-phosphoribose 1-diphosphate anabolism; 5-phosphoribose 1-diphosphate biosynthesis; 5-phosphoribose 1-diphosphate formation; 5-phosphoribose 1-diphosphate synthesis; 5-phosphoribosyl-1-pyrophosphate biosynthesis; 5-phosphoribosyl-1-pyrophosphate biosynthetic process
Parent terms: is a ribose phosphate biosynthetic process; is a 5-phosphoribose 1-diphosphate metabolic process
